Organism: Mus musculus
Source: miEAA, GO Annotations indirect mature

microRNAs (10):
mmu-miR-16-5p, mmu-miR-195a-5p, mmu-miR-3059-5p, mmu-miR-15b-5p, mmu-miR-503-5p, mmu-miR-497a-5p, mmu-miR-15a-5p, mmu-miR-712-5p, mmu-miR-322-5p, mmu-miR-1907

microRNA set: hard palate morphogenesis (GO:1905748)
